GO term: negative regulation of phospholipase C/protein kinase C signal transduction
Species: Macaca mulatta
Database: Gene Ontology annotations
Description: Any process that stops, prevents or reduces the frequency, rate or extent of phospholipase C/protein kinase C signal transduction.
Identifier: GO:0160195
Synonyms: negative regulation of PLC/PKC signal transduction
Parent terms: is a negative regulation of intracellular signal transduction
Regulates: negatively regulates phospholipase C/protein kinase C signal transduction
Aspect: biological process
Evidence codes: IEA electronic annotation

Genes annotated directly (3):
- DGKD (diacylglycerol kinase delta): involved in, IEA
- DGKG (diacylglycerol kinase gamma): involved in, IEA
- EDN1 (endothelin 1): involved in, IEA
